# cytoplasmic stress granule assembly

Organism: Candida albicans SC5314
Source: Gene Ontology annotations
Aspect: biological process
Evidence codes: IBA biological aspect of ancestor; IMP mutant phenotype

The aggregation, arrangement and bonding together of proteins and RNA molecules to form a cytoplasmic stress granule.

Genes annotated directly (2):
- EDC3 (Edc3p): acts upstream of or within, IMP PMID:22056521
- KEM1 (chromatin-binding exonuclease): acts upstream of or within, IMP PMID:22056521

Genes annotated directly: involved in, IBA (4):
- CAALFM_C106600WA (uncharacterized protein)
- CAALFM_C604290WA (uncharacterized protein)
- CAALFM_C300130CA (uncharacterized protein)
- DHH1 (DExD/H-box ATP-dependent RNA helicase)

Identifier: GO:0034063
Parent terms: is a membraneless organelle assembly
